# Mo-molybdopterin cofactor biosynthetic process

Organism: Dictyostelium discoideum
Source: Gene Ontology annotations
Aspect: biological process
Evidence codes: IBA biological aspect of ancestor; IEA electronic annotation; ISS sequence or structural similarity

The chemical reactions and pathways resulting in the formation of the Mo-molybdopterin cofactor, essential for the catalytic activity of some enzymes. The cofactor consists of a mononuclear molybdenum (Mo) ion coordinated by one or two molybdopterin ligands.

Genes annotated directly (6):
- gphn (hypothetical protein): involved in, IEA; IBA
- mocos (molybdenum cofactor sulfurase): involved in, IEA
- mocs1 (molybdenum cofactor synthesis 1): involved in, IEA; ISS; IBA
- mocs2l (molybdenum cofactor synthesis protein 2 large subunit): involved in, IEA; ISS
- mocs2s (molybdenum cofactor synthesis protein 2 small subunit): involved in, IEA; ISS; IBA
- mocs3 (molybdenum cofactor synthesis 3): involved in, ISS

Identifier: GO:0006777
Synonyms: Mo-molybdopterin cofactor anabolism; Mo-molybdopterin cofactor biosynthesis; Mo-molybdopterin cofactor formation; Mo-molybdopterin cofactor synthesis; Moco biosynthesis; Moco biosynthetic process
Parent terms: is a Mo-molybdopterin cofactor metabolic process; is a molybdopterin cofactor biosynthetic process
